ARGFX (arginine-fifty homeobox)
Homo sapiens, ChEA3 tissue library, all tissues

Content: genes co-expressed with the factor in samples of this tissue

Co-expressed genes (300):
KHDC1L, DPRX, FOXR1, RP11-88I21.1, DUXA, FAM151A, RP11-265D19.6, ZNF280A, PRAMEF18, PRAMEF19, BIK, PRAMEF20, HDGFL1, TRIM61, KHDC1P1, TAS1R1, PRAMEF17, PDCL3, TRIM60, GIP, ZSCAN5B, TPRX1, PRAMEF27, CTB-25J19.1, PRAMEF6,
FRAT2, PRAMEF22, RP11-554D14.4, ZNF723, KLF17, PRAMEF4, ZNF735, PSORS1C2, SOX15, ZNF679, BRDT, PRAMEF15, CH507-9B2.2, PRAMEF25, MBD3L2, HIPK4, FOXI3, TMEM92, ZSCAN4, C1DP2, TAFA3, TRIM53BP, ZNF534, DPPA2, AC009060.1,
TRIM75, PRAMEF11, HNRNPCL2, CCNE1, SOAT2, RP11-257K9.8, LEUTX, RP11-807H22.5, FMR1NB, DEFB122, AURKC, GATA6, TEX19, PRAMEF5, WDR31, RPL10L, MBD3L3, ZNF728, AC008810.1, AL135745.1, SPMIP9, PRAMEF9, DPPA3, HNRNPCL1, PRAMEF14,
MANSC4, NANOGNB, FAM162B, BATF3, GINS3, ATP1B3P1, DNAJC15, TGIF2-RAB5IF, PLAAT5, RP11-113K21.3, TRIM53AP, MT-ND1, KCNMB4, HAVCR1, AC073333.1, RTP3, AC012512.1, MTMR14, RPP25, DPPA3P2, S1PR3, IL17B, GPATCH3, RP11-561N12.2, OVOL2,
MAJIN, SLC35E4, ZIM3, HNRNPCL3, ARGFXP1, MEIOSIN, RBP7, RHEBL1, PLPP2, ALPG, DACT3, SNAPC2, KHDC3L, ZNF296, MFSD2A, DPPA5, ELOBP2, ZNF581, MLNR, RHOXF2B, ATG5, RP11-321E2.13, YPEL2, C19orf53, AC005682.6,
WDR45, CCNA1, EFNA4, HNRNPCL4, AC026248.1, NAA11, PRR13, TIMM8A, SLC6A8, TOR1B, AC004813.1, MRPL12, RP11-432M8.17, AL136097.1, POP7, POLR3A, ETNPPL, RP11-402P6.12, DMRTB1, IGHVII-44-2, HES7, FXYD4, CTC1, BAK1, RFPL4A,
CDIPT, PFDN1, RNF113A, LRRC38, CCNB1, HPDL, GEMIN8P4, SPPL3, PRSS58, PSPC1, TEAD4, ZNF593, YRDC, SIAH1, ZNF729, C1DP4, ZP4, NRBF2, PLCD4, KHDC1, PCDHGA1, ATG3, MKRN4P, SNF8, ZFR2,
PABPN1L, UQCC4, RRP36, GFOD1, METTL1, ATG9B, LARP1B, MYBL2, LYPD4, SCML2P1, PRAMEF1, KNSTRN, ZFYVE1, AC004057.1, ATG16L1, PAGE2B, ASS1P11, TWNK, C1QBP, HYLS1, PRAMEF12, FKBPL, ZMAT5, KLRG2, TRPC7,
ABCF2, UBE2C, SNU13, ARL4D, POLR2F, YY1, CENPA, EOLA2, COX7B2, RP11-366M4.11, CCDC86, BZW1P2, OOEP, PMM2, RP11-748H22.1, DDX49, ZNF479, SRM, RPS5, SERTAD1, OXT, BCAS2P1, AK4P1, SDAD1P2, ATG2A,
ZNF174, DNMT3L, CDC5L, METTL21A, USP7, RBM8A, PDCD2L, C2CD3, MFAP1, MRPS24, MRPL34, AL022067.1, SAP18, LSM10, NHP2, SSX2, SERTAD3, BTRC, TOMM6, RP11-544M22.13, MTRNR2L3, HSPB9, RBMY1A1, GGA1, GCHFR,
CLPP, TTC9C, SSU72L2, ESRRB, CTSV, RHOXF2, NOB1, ZNF676, SSU72, POLR1G, CLP1, REP15, SSU72L5, COA5, ZFP57, C11orf98, PKD1L3, MRPL16, HTR3C, RP11-466H18.1, SLC4A8, SLC25A19, ATP5PBP3, AF111168.1, WIPI2,
SSX2B, TFDP3, RSPH10B, CXorf49, CXorf49B, MRPL17, PPP1R3B, ING2, PQBP1, TRIML2, RP11-366M4.19, TIMM50, GABARAPL1, NANOG, ZFP42, TCF24, EMG1, MRPS15, EIF1AD, H1-1, UBXN1, REST, CUL2, NDUFS7, AC109486.1
